Organism: Homo sapiens
Source: Orphanet rare diseases and associated genes

Associated genes (1):
- DNMT1 (DNA methyltransferase 1): disease-causing germline mutation(s), PMID:22328086

Disease: Autosomal dominant cerebellar ataxia-deafness-narcolepsy syndrome
A rare polymorphic disorder, subtype of autosomal dominant cerebellar ataxia type 1 (ADCA type 1), characterized by ataxia, sensorineural deafness and narcolepsy with cataplexy and dementia.
Identifier: ORPHA:314404
Parent terms: is a Rare syndromic genetic deafness; is a Autosomal dominant cerebellar ataxia type I; is a Rare sleep disorder
